# structural constituent of synapse-associated extracellular matrix

Organism: Sus scrofa
Source: Gene Ontology annotations
Aspect: molecular function
Evidence codes: IBA biological aspect of ancestor; IEA electronic annotation

The action of a molecule that contributes to the structural integrity of the extracellular matrix of the perisynaptic space (the extracellular space adjacent to the synapse) and the synaptic cleft.

Genes annotated directly (2):
- HAPLN4 (hyaluronan and proteoglycan link protein 4): enables, IEA
- LAMB2 (laminin subunit beta 2): enables, IBA; IEA

Identifier: GO:0150043
Synonyms: extra-synaptic extracellular matrix structural constituent; structural constituent of extra-synaptic extracellular matrix; synapse-associated extracellular matrix structural constituent
Parent terms: is a extracellular matrix structural constituent
